microRNA set: NONHSAG019855
Species: Homo sapiens
Database: miEAA, NPInter mature

microRNAs (13):
hsa-miR-302b-3p, hsa-miR-33a-3p, hsa-miR-33b-3p, hsa-miR-224-5p, hsa-miR-520c-3p, hsa-miR-373-3p, hsa-miR-302a-3p, hsa-miR-372-3p, hsa-miR-520e-3p, hsa-miR-302d-3p, hsa-miR-296-3p, hsa-miR-520b-3p, hsa-miR-139-3p
